Set: ABC-1
Species: Homo sapiens
Database: Enrichr library DepMap CRISPR GeneDependency CellLines 2023
Set type: genes whose CRISPR knockout reduces the fitness of a cancer cell line
Resource: https://depmap.org/

Genes (476):
CDK5RAP3, TUFM, TMEM41B, STRIP1, RCC1L, CCP110, DUSP10, BAP1, TRAF2, SLC38A2, EIF5AL1, FAAP24, BET1, UBIAD1, SLC9A3, NIPBL, UQCRB, INTS13, CHP1, TOR2A, PTMS, TEFM, RBM15, NDUFA5, DPM3,
EXOC7, EIF4H, GPX8, POLR2M, COG2, PARD6B, CHTF18, CNOT2, UBE2H, COQ7, DNAJB6, PXN, QRSL1, RGP1, MRPL24, CDK6, SLMAP, MRPL47, RAB7A, GATB, BLTP2, UBE2V1, MTO1, MTA2, CAND1,
HSD17B10, NDUFA1, LENG8, PNISR, TFG, TRMT6, ZFAT, H2AC7, MRPL9, RBM33, NOA1, MRPL11, TRIM28, SLC25A5, RAD51B, SNRPA, DLD, MCMBP, ZNF730, CYC1, MRPL16, MRPL17, COX4I1, SETDB1, EIF2AK4,
METTL17, NDUFAF7, NDUFA10, DRAP1, GDI2, HNRNPA2B1, EMC1, RFWD3, RBM10, KMT2D, PDSS1, ITGAV, SOX2, TWNK, CTNNA1, COG7, SAP130, NDUFA2, FUBP1, MRPL3, PRDM10, SLC25A38, TSLIG3B, SHLD2, FAM229A,
SLC25A28, AARS2, VPS16, WDR26, IMMT, ALG6, POM121, TMEM242, HJV, DOLPP1, IER3IP1, PRCC, CDIN1, CA5A, DLG5, VPS54, PDE12, PTBP1, FERMT2, UBA5, MRPS18B, UBA6, CHML, TXNRD1, EXOC4,
SLC31A1, LENG1, COP1, KCTD10, EMC4, ATF7IP, FANCA, ANAPC13, LCE3C, NDUFS7, MRPS9, MMGT1, MRPS7, KRABD5, FARS2, FANCI, DIP2B, CEP295, RARS2, SPTLC2, DOCK5, FANCD2, INTS15, PIAS4, SEPHS2,
MRPL44, NDUFB11, REV3L, NDUFB2, COX10, ALG5, PRPF39, CIT, NSUN4, SVBP, XPR1, RAB6A, MRPS28, GOLGA8N, ATP5ME, TMEM167A, GPATCH1, ARF1, ATXN10, MRPS26, MRPL14, BIRC6, MRPS2, PLEKHG4B, SDHA,
YIPF5, GET1, AIFM1, RER1, GATC, MAEA, MTFMT, H2BC26, RBM18, IGF1R, NDUFC1, BRCA1, EMC6, GNL1, CDH1, NDUFV2, MRPL54, DSCC1, GET4, UFM1, METTL15, TRMT10C, LRRC14B, DCP2, HDAC8,
INPP5K, CUL4B, ZW10, COX18, TPPP, MIMS1, CFDP1, COG4, DLST, DPM2, SSBP1, COX11, CENPP, KRTAP5-3, MEAF6, MRPL22, TUBD1, CEP97, AURKAIP1, RMND1, FLII, TRNAU1AP, GOT2, NDUFA13, TIPRL,
ORC3, NFKBIE, CHTF8, TACC3, FAAP100, COG5, HCCS, MON2, UBE2S, NDUFB8, UBE2T, PTAR1, POLR1G, CEP43, MRPS31, BECN1, NRDC, MRM2, GPATCH8, WBP4, RNF123, PRKCI, EARS2, KRAS, LEMD2,
ELOF1, MICOS10, NDUFA9, COX6C, RBM27, ANKRD11, FAM50A, COA7, TCERG1, DDX28, TIMMDC1, UQCRQ, MRPL2, APC, MRPS35, CIAO2A, GCSH, MRPL46, CUL2, MRPS25, FAF2, KLF5, CEP85, PRKRIP1, OR4C46,
SLIRP, NCKAP1, ATP5PF, ATP5MG, TDP2, LARS2, STXBP3, MBTPS2, RTTN, NDUFS2, MAD1L1, NDUFB6, PTCD1, H3-4, TUBE1, AVP, CSDE1, NASP, ACACA, STX4, ERAL1, YPEL1, CCDC12, ATP5PO, BARD1,
NDUFS1, UBB, NUP35, INS, MRPS6, JTB, TRUB2, UQCR10, NSMCE4A, KLF16, DHX30, C3orf38, ASCC3, POLE3, USP18, TEAD3, COIL, DUXA, EIF5B, OR1E2, UFC1, SNRNP48, NAA35, RNF40, OR7G2,
ISCA1, CAMLG, AHRR, UFL1, UVRAG, ESCO2, IDH3A, DIDO1, GON4L, UNC50, SLC39A10, DNAJA1, OTUD5, ATRX, PC, LIAS, EIPR1, DAXX, RAB1A, PARD3, COX6B1, CNOT9, KIF14, PDCD6IP, ARPC2,
YAP1, HAP1, DICER1, PRORP, TEDC2, TAF1D, ARID1A, IMPDH2, USE1, INTS10, MIPEP, CCNF, PDCD6, NDUFA6, BCS1L, MRPL12, MYBL2, FANCF, INTS14, MRPL58, GLMN, EXOC8, LRRC37A2, MRPS27, FOXA1,
MTRF1L, CIP2A, EIF3K, EDC4, TEDC1, GCN1, NAF1, DCAF15, COQ2, MRPL20, CHTOP, MYCN, PIGL, CBLL1, BRIP1, DDA1, STK40, NDUFA8, C9orf78, MRE11, VMA21, MPRIP, UQCC3, VPS53, RIF1,
BRCA2, ECSIT, NSRP1, MRPL23, COXFA4, OSBPL9, C19orf25, COG6, COX5B, CASC3, C18ORF21, TMX2, TNPO1, FANCL, CWC25, DERL2, ASNS, DDN, FASN, MRPL15, MRPL28, RTRAF, UBR5, HUS1, SINHCAF,
DNAJC21, NDUFV1, XRCC2, THOC6, KDM1A, FANCM, HECTD1, VPS52, SFTA2, MRPL48, RPUSD4, BRD7, NDUFB4, CCDC144A, MRPL51, TRAPPC2L, HAPSTR1, ZBTB7B, MRPL19, FOXM1, CEP350, NDUFB5, PALB2, COA5, OST4,
NARS2, UQCR11, NR2C2AP, WARS2, BTAF1, YME1L1, GMNN, GTF3C6, GOLGA6B, WAC, RNF168, COA6, MRPL50, C1QBP, FASTKD5, HARS2, GRSF1, NDUFAF4, MED7, NSMCE2, MRPL18, STAMBP, NFRKB, MARK2, SCO2,
ZC3H13
